# nuclear polyadenylation-dependent rRNA catabolic process

Organism: Sus scrofa
Source: Gene Ontology annotations
Aspect: biological process
Evidence codes: IBA biological aspect of ancestor; IEA electronic annotation

The chemical reactions and pathways occurring in the nucleus and resulting in the breakdown of a ribosomal RNA (rRNA) molecule, including RNA fragments released as part of processing the primary transcript into multiple mature rRNA species, initiated by the enzymatic addition of a sequence of adenylyl residues (polyadenylation) at the 3' end the target rRNA.

Genes annotated directly (1):
- EXOSC9 (exosome component 9): involved in, IBA; IEA

Genes annotated directly: involved in, IBA (5):
EXOSC2, EXOSC3, EXOSC7, EXOSC8, ZCCHC7

Identifier: GO:0071035
Parent terms: is a nuclear RNA surveillance
